Organism: Homo sapiens
Source: Gene Ontology annotations
Aspect: cellular component
Evidence codes: IBA biological aspect of ancestor; IEA electronic annotation; IPI physical interaction

Genes annotated directly (3):
- ACACB (acetyl-CoA carboxylase beta): part of, IEA
- HADHA (hydroxyacyl-CoA dehydrogenase trifunctional multienzyme complex subunit alpha): part of, IPI PMID:29915090; IEA; IBA
- HADHB (hydroxyacyl-CoA dehydrogenase trifunctional multienzyme complex subunit beta): part of, IPI PMID:29915090; IBA; IEA

GO term: mitochondrial fatty acid beta-oxidation multienzyme complex
A multienzyme complex possessing three activities in two subunits (alpha and beta) that catalyzes three steps of the fatty acid beta-oxidation cycle within the mitochondrial matrix. The alpha subunit comprises the enoyl-CoA hydratase (ECH) and 3-hydroxyacyl-CoA dehydrogenase (HACD) activities, and the beta subunit contains the acetyl-CoA C-acyltransferase (KACT)/thiolase activity.
Identifier: GO:0016507
Parent terms: is a fatty acid beta-oxidation multienzyme complex; is a mitochondrial protein-containing complex; part of mitochondrial matrix
